Organism: Homo sapiens
Source: Rat Genome Database disease ontology annotations
Evidence codes: IAGP association of genotype and phenotype

Genes annotated directly (2):
- NOTCH1 (notch receptor 1): IAGP from ClinVar PMID:26893459
- C12orf57 (chromosome 12 open reading frame 57): IAGP from ClinVar PMID:21937992

Disease: Microphthalmia and Mental Deficiency
Identifier: DOID:9005173
Synonyms: colobomatous microphthalmia; microphthalmos, severe mental retardation, and spastic cerebral palsy; Pinsky DiGeorge Harley syndrome
Parent terms: is a intellectual disability; is a microphthalmia; is a microcephaly; is a coloboma; is a Metabolic Brain Diseases, Inborn; is a Corneal Opacity
